GO term: positive regulation of signal transduction
Species: Mus musculus
Database: Gene Ontology annotations
Description: Any process that activates or increases the frequency, rate or extent of signal transduction.
Identifier: GO:0009967
Synonyms: up regulation of signal transduction; up-regulation of signal transduction; upregulation of signal transduction
Parent terms: is a regulation of signal transduction; is a positive regulation of cell communication; is a positive regulation of signaling; is a positive regulation of response to stimulus
Regulates: positively regulates signal transduction
Child terms with annotated genes: positive regulation of cytokine-mediated signaling pathway (66); positive regulation of abscisic acid-activated signaling pathway (1); positive regulation of platelet-derived growth factor receptor signaling pathway (9); positive regulation of Wnt signaling pathway (153); positive regulation of vascular endothelial growth factor receptor signaling pathway (14); positive regulation of brain-derived neurotrophic factor receptor signaling pathway (1); positive regulation of lipopolysaccharide-mediated signaling pathway (11); positive regulation of insulin-like growth factor receptor signaling pathway (11); positive regulation of fibroblast growth factor receptor signaling pathway (10); positive regulation of G protein-coupled receptor signaling pathway (54); positive regulation of Notch signaling pathway (49); positive regulation of Toll signaling pathway (1); positive regulation of smoothened signaling pathway (62); positive regulation of insulin receptor signaling pathway (42); positive regulation of antigen receptor-mediated signaling pathway (34); positive regulation of neurotrophin TRK receptor signaling pathway (8); positive regulation of Fc receptor mediated stimulatory signaling pathway (7); positive regulation of growth hormone receptor signaling pathway (3); positive regulation of pattern recognition receptor signaling pathway (110); positive regulation of transmembrane receptor protein serine/threonine kinase signaling pathway (110); positive regulation of glutamate receptor signaling pathway (11); positive regulation of vascular endothelial growth factor signaling pathway (13); positive regulation of ERBB signaling pathway (32); positive regulation of ephrin receptor signaling pathway (2); positive regulation of sphingolipid mediated signaling pathway (2); positive regulation of hepatocyte growth factor receptor signaling pathway (1); positive regulation of intracellular signal transduction (1279); positive regulation of glucose mediated signaling pathway (3); positive regulation of receptor signaling pathway via STAT (79); positive regulation of CD40 signaling pathway (1); positive regulation of excitatory postsynaptic potential (47); positive regulation of integrin-mediated signaling pathway (15); positive regulation of apoptotic signaling pathway (179); positive regulation of semaphorin-plexin signaling pathway (1)
Aspect: biological process
Further genes annotated only to more specific terms: 1802
Evidence codes: IBA biological aspect of ancestor; IDA direct assay; IEA electronic annotation; IMP mutant phenotype; ISO sequence orthology; ISS sequence or structural similarity; NAS non-traceable author statement

Genes annotated directly (14):
- Adamts20 (ADAM metallopeptidase with thrombospondin type 1 motif 20): acts upstream of or within, IMP (positively regulates signal transduction) PMID:18454205
- Adipoq (adiponectin, C1Q and collagen domain containing): acts upstream of or within, IDA PMID:12087086; IDA PMID:14522956
- Akt2 (Akt serine/threonine kinase 2): involved in, ISO
- Cav1 (caveolin 1, caveolae protein): involved in, ISO
- Cdkn2aip (CDKN2A interacting protein): involved in, IBA; IEA; ISO
- Eif2a (eukaryotic translation initiation factor 2A): acts upstream of or within, IDA PMID:18852460
- Eif2ak3 (eukaryotic translation initiation factor 2 alpha kinase 3): acts upstream of or within, IDA PMID:18852460
- Gata3 (GATA binding protein 3): involved in, ISS; IEA; ISO
- Ilk (integrin linked kinase): involved in, IEA; ISO
- Maoa (monoamine oxidase A): acts upstream of or within, IMP PMID:17561096
- Pth (parathyroid hormone): acts upstream of or within, IMP (positively regulates signal transduction) PMID:15910753
- Ptpn11 (protein tyrosine phosphatase, non-receptor type 11): acts upstream of or within, IMP (positively regulates signal transduction) PMID:15520383
- Sh2d1b1 (SH2 domain containing 1B1): involved in, NAS PMID:21149608
- Vegfa (vascular endothelial growth factor A): involved in, ISO

Genes annotated directly: involved in, IEA (11):
- Dlg5 (discs large MAGUK scaffold protein 5)
- Sbno1 (strawberry notch 1)
- Lrrk1 (leucine-rich repeat kinase 1)
- Rnf220 (ring finger protein 220)
- Adgrg1 (adhesion G protein-coupled receptor G1)
- Tek (TEK receptor tyrosine kinase)
- Vps35 (VPS35 retromer complex component)
- Prkca (protein kinase C, alpha)
- Casp8 (caspase 8)
- Cd86 (CD86 antigen)
- Kdr (kinase insert domain protein receptor)
